DNA recombinase auxiliary factor complex
Bos taurus, Gene Ontology annotations

A protein complex that binds to a recombinase and incrseases its activity.

Identifier: GO:0120231
Synonyms: DNA recombinase accessory factor complex; DNA recombinase activator complex
Parent terms: is a enzyme activator complex
Aspect: cellular component
Evidence codes: IBA biological aspect of ancestor

Genes annotated directly (1):
- PSMC3IP (PSMC3 interacting protein): part of, IBA
